glyceraldehyde oxidoreductase activity
Mus musculus, Gene Ontology annotations

Catalysis of the reaction: A + D-glyceraldehyde + H2O = (R)-glycerate + AH2 + H+.

Identifier: GO:0043795
Parent terms: is a oxidoreductase activity, acting on the aldehyde or oxo group of donors
Aspect: molecular function
Evidence codes: IEA electronic annotation; ISO sequence orthology

Genes annotated directly (1):
- Akr1b1 (aldo-keto reductase family 1 member B): enables, IEA; ISO
